# GABRA1

Organism: Homo sapiens
Source: Harmonizome dataset Pathway Commons Protein-Protein Interactions
Set type: interacting protein
Association: protein-protein associations from low-throughput or high-throughput protein-protein interaction data
Measurement: association by data aggregation

gamma-aminobutyric acid (GABA) A receptor, alpha 1. This gene encodes a gamma-aminobutyric acid (GABA) receptor. GABA is the major inhibitory neurotransmitter in the mammalian brain where it acts at GABA-A receptors, which are ligand-gated chloride channels. Chloride conductance of these channels can be modulated by agents such as benzodiazepines that bind to the GABA-A receptor. GABA-A receptors are pentameric, consisting of proteins from several subunit classes: alpha, beta, gamma, delta and rho. Mutations in this gene cause juvenile myoclonic epilepsy and childhood absence epilepsy type 4. Multiple transcript variants encoding the same protein have been identified for this gene. [provided by RefSeq, Jul 2008] (NCBI Entrez Gene Database, 2554)

Genes (17):
DRD4 GABBR1 GABRA2 GABRA3 GABRA4 GABRA6 GABRB1 GABRB2 GABRB3 GABRG1 GABRG2 GABRG3 GABRQ PPP3CA PRKCD PRKCG UBQLN1

Link: http://www.ncbi.nlm.nih.gov/gene/2554
